Organism: Mus musculus
Source: Gene Ontology annotations
Aspect: biological process
Evidence codes: IBA biological aspect of ancestor; IDA direct assay; IEA electronic annotation; IGI genetic interaction; IMP mutant phenotype; ISO sequence orthology; ISS sequence or structural similarity

Genes annotated directly (23):
- Agmo (alkylglycerol monooxygenase): involved in, IMP PMID:35537527
- Agpat2 (1-acylglycerol-3-phosphate O-acyltransferase 2): involved in, IMP PMID:16495223; IGI with Mogat1 PMID:19187773
- Dgat1 (diacylglycerol O-acyltransferase 1): acts upstream of or within, ISO PMID:18458083 | involved in, IMP PMID:10802663; IDA PMID:11481335; IDA PMID:14668353; IEA; 2 more
- Dgat2 (diacylglycerol O-acyltransferase 2): acts upstream of or within, IDA PMID:11481335; IDA PMID:12077311; IMP PMID:14668353 | involved in, IDA PMID:21680734; IMP PMID:21680734; IDA PMID:23066022; ISS; 3 more
- Fabp1 (fatty acid binding protein 1, liver): acts upstream of or within, IGI with Scp2 (occurs in liver) PMID:27940000
- Fabp2 (fatty acid binding protein 2, intestinal): acts upstream of or within, IMP (occurs in enterocyte) PMID:21350192
- Gk (glycerol kinase): involved in, IMP PMID:9302256
- Gpam (glycerol-3-phosphate acyltransferase, mitochondrial): involved in, IMP PMID:12417724; IMP PMID:23908354; IBA; IEA; 1 more
- Gpat2 (glycerol-3-phosphate acyltransferase 2, mitochondrial): acts upstream of or within, IDA PMID:17689486 | involved in, IBA
- Gpat3 (glycerol-3-phosphate acyltransferase 3): involved in, IDA PMID:17170135; IEA; ISO
- Gpat4 (glycerol-3-phosphate acyltransferase 4): involved in, IMP PMID:16436371
- Kat5 (K(lysine) acetyltransferase 5): acts upstream of or within, ISO
- Lpgat1 (lysophosphatidylglycerol acyltransferase 1): involved in, IMP PMID:20018982
- Lpin1 (lipin 1): involved in, IMP PMID:24133206; ISS; IBA; ISO
- Lpin2 (lipin 2): involved in, IMP PMID:19136718; IBA
- Lpin3 (lipin 3): involved in, IBA
- Mogat1 (monoacylglycerol O-acyltransferase 1): involved in, IBA; IEA
- Mogat2 (monoacylglycerol O-acyltransferase 2): acts upstream of or within, IDA PMID:12576479 | involved in, IDA PMID:14966132; IBA; IEA
- Pnpla3 (patatin-like phospholipase domain containing 3): involved in, IDA PMID:22560221; ISS; IEA; ISO
- Scp2 (sterol carrier protein 2, liver): acts upstream of or within, IGI with Fabp1 (occurs in liver) PMID:27940000
- Sirt1 (sirtuin 1): acts upstream of or within, ISO
- Tmem68 (transmembrane protein 68): involved in, ISS; IEA; ISO
- Tmx1 (thioredoxin-related transmembrane protein 1): acts upstream of or within, ISO

Genes annotated directly: involved in, ISO (4):
- Acsl6 (acyl-CoA synthetase long-chain family member 6)
- Acsl1 (acyl-CoA synthetase long-chain family member 1)
- Lpl (lipoprotein lipase)
- Acsl4 (acyl-CoA synthetase long-chain family member 4)

GO term: triglyceride biosynthetic process
The chemical reactions and pathways resulting in the formation of a triglyceride, any triester of glycerol.
Identifier: GO:0019432
Synonyms: triacylglycerol biosynthesis; triacylglycerol biosynthetic process; triglyceride anabolism; triglyceride biosynthesis; triglyceride formation; triglyceride synthesis
Parent terms: is a triglyceride metabolic process; is a acylglycerol biosynthetic process
